GO term: U1 snRNA 3'-end processing
Species: Gallus gallus
Database: Gene Ontology annotations
Description: Any process involved in forming the mature 3' end of a U1 snRNA molecule.
Identifier: GO:0034473
Synonyms: U1 snRNA 3' end processing
Parent terms: is a snRNA 3'-end processing
Aspect: biological process
Evidence codes: IBA biological aspect of ancestor

Genes annotated directly (1):
- EXOSC8 (exosome component 8): involved in, IBA
